Transcription factor: ZNF705E (zinc finger protein 705E, pseudogene)
Species: Homo sapiens
Database: ChEA3 tissue library, cervix
Content: genes co-expressed with the factor in samples of this tissue

Co-expressed genes (300):
STAB2 GLUD1P2 PFN1P6 TBC1D26 CTD-2313N18.7 RP11-303G3.6 TRGV2 GCSHP3 MIPEPP3 CTD-2104P17.1 SNX18P26 PFN1P8 RP11-508N22.9 CTD-2547E10.6 PPP1R2B CDRT15 TMEM238L AC007875.2 RP11-96C23.11 CYP2G1P RP11-340E6.1 RP11-403I13.9 ANKRD62P1 PPP1R2P1 RP11-481L19.3
KCNJ10 PPP1R2P2 SMURF2P1 GLUD1P6 ZNF705A RP11-141C7.2 UBE2Q2P11 IGKJ4 DLGAP2 RP11-433C9.3 UBE2Q2P6 MRPL42P4 RP11-113C12.4 CLDN34 RP11-741G21.1 RP11-553K23.2 SLC6A21P DEFB109B FXYD6-FXYD2 ANKRD20A17P FAM90A12 RP11-119J18.1 UGT2A3 RP13-210D15.4 RP11-100G15.10
RP11-23J9.7 TRBV27 CDX1 DEFB109A ACOT6 RP11-690I21.3 ADAM20P1 SUGT1P1 OR2A1 RP13-210D15.9 IFITM4P ACR RP1-131F15.2 AC090958.5 RP11-885B4.2 FAM90A2P PTP4A1P6 SHISA6 FAM187B2P OR5BK1P AC023908.1 RP11-73B2.6 IDSP1 MYCN CTD-2285G11.1
ACSM4 KRTDAP OR52H2P SIGLEC6 KRT18P60 FAM91A3P ANKFN1 PFN1P4 MGAM2 TRIM26BP ACSM5P1 RP13-33H18.1 NUS1P2 REG3A MUC22 RP1-172N19.1 RP11-403I13.4 RP5-937E21.8 IGKJ1 RP11-65B7.2 AC005779.2 XKR7 RP11-672F9.1 CFAP47 AC096579.13
SPDYE18 MBL3P CADM3 ANTXRLP1 RP11-382B18.5 EDN3 PRSS2 BMS1P21 ZNF727 GPR79P RP11-844P9.2 RSU1P3 RP11-343C2.7 RP11-522B15.6 CSPG4P5 TRGV1 RP3-465N24.5 RP11-262H14.11 RP11-81A22.5 SFTA2 CEACAM20 OR2A4 RP11-98L12.2 INHCAP RP11-206L10.8
GXYLT1P4 LDC1P RP11-402G3.3 PGAM2 PRSS51 AL365273.1 RP11-15B24.3 H3P4 AC004381.8 HMGN2P27 OR6F1 RP11-574E24.3 AC016582.2 IGKJ2 TSPEAR ZNF729 RP11-472I20.5 OR5BT1P HMGN2P38 PFN1P3 RP11-404P21.9 PLGLB2 RP11-481L19.2 ENPP7P3 MRPL35P3
NTF3 FAM86FP DEFB109D GOLGA8M BP-2171C21.2 RNF186 ADH1C HMGN2P15 TDH CCDC179 RP11-166N6.3 CCDC196 RP11-123K3.4 RPS3AP34 RPL23AP51 FAM3D RP11-369J21.13 PPIEL SIGLEC22P H3-7 ABCB1 WEE2 CRHBP CFAP99 PNOC
FXYD2 RP11-182J1.14 GUCY2C AKAP17BP CYP4F24P AP002884.2 MED28P7 CDR1 AC055876.1 ADAD2 AC131097.4 AC090954.5 RAB44 RP11-236F9.2 KRT1 OR52V1P RFLNA PGBD4P3 SPINK7 GPAA1P1 NUPR2 RP11-84A14.6 RP11-307N16.6 RP11-474N8.9 RP11-211N8.3
PKHD1L1 PDZK1P1 ACSM5 LINC03124 ERLEC1P1 AC010547.9 MTTP PFN1P10 RP11-505K9.4 TAS2R12P SAA2-SAA4 PAH CYP4F25P AC144568.4 GS1-259H13.13 AF011889.5 RTL1 ACSM1 OR7E101P RP11-402G3.5 AC018735.1 NRXN1 MUC3A SYT14P1 SMIM10L2A
LINC02572 TTC36 DSG1 UBE2Q2P16 PLAC9 DPPA2P4 AC009120.3 CRNN RP11-1036E20.7 RP4-665N4.4 TMEM61 HCG22 AC130709.1 DPYS RP11-586K12.13 NKX6-2 KCNK4 RP11-343C2.9 UBE2L4 KRTAP5-2 CA3 ADH1A OR5BA1P RP11-266K4.1 IL21
PARP4P3 KRT18P12 SCAMP1 RAB6C-AS1 FAM238A RP11-403P17.5 LCE3D ETDB GPR146 RPL13P6 RP11-301M17.1 LAMP5 DRC11L PDE4DIPP4 TMC3 CH17-385C13.2 RAB28P5 SSPOP RP6-24A23.6 RBBP4P2 TEX21P CTC-250P20.2 CAPN3 TUBA3D REP15
SCGB2A2 CLRN1 SRD5A2 ERICH6 HMGN2P35 RP11-1223D19.1 CYP4A26P AC025263.3 RP13-228J13.10 FMO2 RP11-613H2.1 RPL13 RP11-77K12.5 RP11-478C6.2 AC213203.1 UGT2B7 RP11-848G14.2 GRIFIN CTD-2666L21.1 RP5-1059H15.1 RP11-74M13.5 PDZRN4 OR5AH1P ENDOU RP11-231C14.6
